Organism: Mus musculus
Source: miEAA, miRTarBase mature

microRNAs (2):
- mmu-miR-24-3p
- mmu-miR-124-3p

microRNA set: Pml
